Gene set: mitochondrial transport (GO:0006839)
Species: Caenorhabditis elegans
Database: WormEnrichr library GO Biological Process AutoRIF
Set type: genes linked to the term through PubMed papers that mention both

Genes (85):
- aak-2 (5'-AMP-activated protein kinase catalytic subunit alpha-2)
- acdh-12 (Very long-chain specific acyl-CoA dehydrogenase, mitochondrial)
- acn-1 (Inactive angiotensin-converting enzyme-related protein)
- age-1 (Phosphatidylinositol 3-kinase age-1)
- atfs-1 (Stress activated transcription factor atfs-1)
- atp-2 (ATP synthase subunit beta, mitochondrial)
- bec-1 (Beclin homolog)
- ced-4 (Cell death protein 4)
- ceh-23 (Homeobox protein ceh-23)
- cep-1 (Transcription factor cep-1)
- clk-1 (NADPH-dependent 3-demethoxyubiquinone 3-hydroxylase, mitochondrial)
- cox-5B (COX5B-domain-containing protein)
- COX1 (cytochrome c oxidase subunit I)
- crtc-1 (CREB-regulated transcription coactivator 1 homolog)
- cyc-1 (Cytochrome c domain-containing protein)
- CYTB (cytochrome b)
- daf-12 (Nuclear hormone receptor HR3;Nuclear hormone receptor family member daf-12)
- daf-16 (Forkhead box protein O)
- daf-2 (Insulin-like receptor subunit beta;Protein kinase domain-containing protein;receptor protein-tyrosine kinase)
- dlk-1 (Mitogen-activated protein kinase kinase kinase dlk-1)
- eat-2 (Neuronal acetylcholine receptor subunit eat-2)
- egl-19 (Voltage-dependent L-type calcium channel subunit alpha)
- epg-7 (Autophagy-related protein 11 C-terminal domain-containing protein)
- exc-4 (Chloride intracellular channel exc-4)
- fpn-1.1 (Solute carrier family 40 member)
- fzo-1 (Transmembrane GTPase fzo-1)
- gas-1 (putative NADH dehydrogenase)
- gcn-2 (Eukaryotic translation initiation factor 2-alpha kinase gcn-2)
- gst-14 (glutathione transferase)
- hif-1 (Hypoxia-inducible factor 1;PAS domain-containing protein)
- hinf-1 (C2H2-type domain-containing protein)
- hlh-30 (Helix-loop-helix protein 30)
- hmgs-1 (Hydroxymethylglutaryl-CoA synthase)
- hsf-1 (Heat shock transcription factor hsf-1)
- isp-1 (Cytochrome b-c1 complex subunit Rieske, mitochondrial)
- K07C5.2 (NADP-dependent oxidoreductase domain-containing protein)
- lars-1 (Leucine--tRNA ligase)
- let-60 (Ras protein let-60)
- lgg-1 (Protein lgg-1)
- lgg-2 (Protein lgg;Protein lgg-2)
- lig-4 (DNA ligase IV)
- mai-1 (ATPase inhibitor mai-1, mitochondrial)
- mai-2 (ATPase inhibitor mai-2, mitochondrial)
- mcu-1 (Calcium uniporter protein, mitochondrial)
- mdl-1 (Mad-like protein 1)
- mev-1 (Succinate dehydrogenase cytochrome b560 subunit, mitochondrial)
- mif-3 (MIF-like protein mif-3)
- miro-1 (Mitochondrial Rho GTPase 1)
- misc-1 (Mitochondrial 2-oxoglutarate/malate carrier protein)
- mml-1 (BHLH domain-containing protein;Protein WBSCR14 homolog)
- mtcu-1 (TrmE-type G domain-containing protein)
- mtcu-2 (Protein MTO1 homolog, mitochondrial)
- mttu-1 (putative mitochondrial tRNA-specific 2-thiouridylase 1)
- mxl-2 (Max-like protein homolog 2)
- nduf-2.2 (Complex I-49kD)
- nduf-7 (putative NADH dehydrogenase)
- nuaf-1 (putative complex I intermediate-associated protein 30, mitochondrial)
- nuaf-3 (NADH dehydrogenase)
- nuo-1 (NADH dehydrogenase)
- nuo-6 (NADH dehydrogenase)
- pdr-1 (E3 ubiquitin-protein ligase parkin;RBR-type E3 ubiquitin transferase;Ubiquitin-like domain-containing protein)
- pmk-3 (Mitogen-activated protein kinase pmk-3;mitogen-activated protein kinase)
- rab-5 (small monomeric GTPase)
- rab-7 (Ras-related protein Rab-7a)
- rad-8 (Reticulon-4-interacting protein 1, mitochondrial)
- rict-1 (RICTOR_N domain-containing protein;Rapamycin-insensitive companion of mTOR domain-containing protein)
- rrf-1 (RNA-directed RNA polymerase)
- rsks-1 (Ribosomal protein S6 kinase beta)
- sdhb-1 (Succinate dehydrogenase)
- sek-3 (mitogen-activated protein kinase kinase)
- sgk-1 (Serine/threonine-protein kinase sgk-1)
- sir-2.1 (NAD-dependent protein deacetylase sir-2.1)
- skn-1 (BZIP domain-containing protein;Protein skinhead-1)
- slc-25A37 (Mitoferrin)
- smf-1 (NRAMP-like transporter smf-1)
- sod-5 (Superoxide dismutase)
- trak-1 (HAP1 N-terminal domain-containing protein)
- ucr-11 (Cytochrome b-c1 complex subunit 10)
- ulp-4 (Ubiquitin-like protease 4)
- unc-116 (Kinesin heavy chain)
- unc-16 (JNK-interacting protein)
- unc-68 (Ryanodine receptor)
- unc-76 (MitMem_reg domain-containing protein;UNC-76)
- wah-1 (Pyr_redox_2 domain-containing protein)
- wht-6 (ABC transporter domain-containing protein)
